Organism: Escherichia coli K-12
Source: Gene Ontology annotations
Aspect: molecular function
Evidence codes: IEA electronic annotation

Genes annotated directly (1):
- afuC (ABC transporter ATP-binding protein AfuC): enables, IEA

GO term: ABC-type ferric iron transporter activity
Enables the transfer of a solute or solutes from one side of a membrane to the other according to the reaction: ATP + H2O + Fe3+(out) = ADP + phosphate + Fe3+(in).
Identifier: GO:0015408
Synonyms: ABC-type Fe3+ transporter; ferric ABC transporter
Parent terms: is a ferric iron transmembrane transporter activity; is a ATPase-coupled monoatomic cation transmembrane transporter activity; is a ABC-type transporter activity
